microRNA set: HOXA9
Species: Homo sapiens
Database: miEAA, miRTarBase mature

microRNAs (64):
hsa-let-7f-2-3p, hsa-miR-101-3p, hsa-miR-1185-1-3p, hsa-miR-1185-2-3p, hsa-miR-1238-3p, hsa-miR-126-3p, hsa-miR-1271-5p, hsa-miR-1277-5p, hsa-miR-1284, hsa-miR-136-3p, hsa-miR-142-3p, hsa-miR-145-5p, hsa-miR-16-2-3p, hsa-miR-181c-3p, hsa-miR-182-5p, hsa-miR-18a-5p, hsa-miR-195-3p, hsa-miR-196a-5p, hsa-miR-196b-5p, hsa-miR-21-5p, hsa-miR-210-3p, hsa-miR-26b-5p, hsa-miR-3124-3p, hsa-miR-3154, hsa-miR-3163,
hsa-miR-324-5p, hsa-miR-33a-5p, hsa-miR-340-5p, hsa-miR-3620-3p, hsa-miR-421, hsa-miR-4267, hsa-miR-4421, hsa-miR-4470, hsa-miR-4528, hsa-miR-4709-5p, hsa-miR-5002-5p, hsa-miR-505-3p, hsa-miR-548ac, hsa-miR-548ae-3p, hsa-miR-548ah-3p, hsa-miR-548aj-3p, hsa-miR-548am-3p, hsa-miR-548aq-3p, hsa-miR-548at-5p, hsa-miR-548av-3p, hsa-miR-548bb-3p, hsa-miR-548d-3p, hsa-miR-548h-3p, hsa-miR-548j-3p, hsa-miR-548m,
hsa-miR-548x-3p, hsa-miR-548z, hsa-miR-5699-3p, hsa-miR-652-3p, hsa-miR-670-3p, hsa-miR-6748-3p, hsa-miR-6773-3p, hsa-miR-6832-3p, hsa-miR-6856-3p, hsa-miR-6865-3p, hsa-miR-6879-3p, hsa-miR-769-3p, hsa-miR-7977, hsa-miR-96-5p
